Regulation of BACH1 activity
Rattus norvegicus, Reactome, Enrichment Map gene sets

Identifier: 10187099
Note: members projected from human orthologs

Genes (1):
Bach1
